Organism: Homo sapiens
Source: Enrichr library BioPlex 2017
Set type: proteins that physically interact with the named protein or belong to its complex
Resource: http://bioplex.hms.harvard.edu/

Genes (33):
UBTF, PNN, RPL36, PPIL4, KLHL23, CSNK2A1, RPL7L1, INPP5K, NOC3L, WDR55, SRRM2, NAF1, RNPS1, CXXC1, CASQ2, MLLT3, AFF4, PFKFB3, CENPB, CWC22, TRIM26, MAGEA10, TNRC18, BRD2, CCDC91,
WDR12, BOP1, SETD1A, NVL, AP3B1, DDX27, ARK2N, KBTBD7

Gene list: PES1
